Gene list: CBC2182 (NFRKB)
Species: Homo sapiens
Database: Harmonizome dataset NURSA Protein Complexes
Set type: protein complex
Association: protein-protein complex associations by identification of protein in complex recovered using IP-MS
Measurement: protein complex by immuno-precipitation followed by mass spectrometry

Genes (83):
- ACTG1 (actin gamma 1)
- ACTG2 (actin gamma 2, smooth muscle)
- AMBRA1 (autophagy and beclin 1 regulator 1)
- CARMIL3 (capping protein regulator and myosin 1 linker 3)
- CDC42BPA (CDC42 binding protein kinase alpha)
- CLIP1 (CAP-Gly domain containing linker protein 1)
- CPSF6 (cleavage and polyadenylation specific factor 6)
- CPSF7 (cleavage and polyadenylation specific factor 7)
- DCAF6 (DDB1 and CUL4 associated factor 6)
- DCD (dermcidin)
- DDX17 (DEAD-box helicase 17)
- DDX39A (DExD-box helicase 39A)
- DDX3Y (DEAD-box helicase 3 Y-linked)
- DKC1 (dyskerin pseudouridine synthase 1)
- DSP (desmoplakin)
- EEF1D (eukaryotic translation elongation factor 1 delta)
- EEF1G (eukaryotic translation elongation factor 1 gamma)
- EIF4A3 (eukaryotic translation initiation factor 4A3)
- ELAVL1 (ELAV like RNA binding protein 1)
- FBXO10 (F-box protein 10)
- FNDC11 (fibronectin type III domain containing 11)
- GATAD2B (GATA zinc finger domain containing 2B)
- GCC2 (GRIP and coiled-coil domain containing 2)
- HDAC1 (histone deacetylase 1)
- HDAC2 (histone deacetylase 2)
- HELLS (helicase, lymphoid specific)
- HNRNPC (heterogeneous nuclear ribonucleoprotein C)
- HNRNPK (heterogeneous nuclear ribonucleoprotein K)
- HNRNPM (heterogeneous nuclear ribonucleoprotein M)
- HSPA1B (heat shock protein family A (Hsp70) member 1B)
- HSPA2 (heat shock protein family A (Hsp70) member 2)
- HSPA5 (heat shock protein family A (Hsp70) member 5)
- HSPA6 (heat shock protein family A (Hsp70) member 6)
- HSPA8 (heat shock protein family A (Hsp70) member 8)
- KCTD20 (potassium channel tetramerization domain containing 20)
- LMNA (lamin A/C)
- MKI67 (marker of proliferation Ki-67)
- NCOA5 (nuclear receptor coactivator 5)
- NFKBIB (NFKB inhibitor beta)
- NHP2 (NHP2 ribonucleoprotein)
- NOLC1 (nucleolar and coiled-body phosphoprotein 1)
- NOP56 (NOP56 ribonucleoprotein)
- NUDT21 (nudix hydrolase 21)
- NUMA1 (nuclear mitotic apparatus protein 1)
- PABPC4 (poly(A) binding protein cytoplasmic 4)
- PCBP1 (poly(rC) binding protein 1)
- PCBP3 (poly(rC) binding protein 3)
- POLDIP3 (DNA polymerase delta interacting protein 3)
- POLR1A (RNA polymerase I subunit A)
- POLR1C (RNA polymerase I and III subunit C)
- PPHLN1 (periphilin 1)
- PSME3 (proteasome activator subunit 3)
- RABAC1 (Rab acceptor 1)
- RBM33 (RNA binding motif protein 33)
- RBM39 (RNA binding motif protein 39)
- RBMX (RNA binding motif protein X-linked)
- RELA (RELA proto-oncogene, NF-kB subunit)
- RGPD8 (RANBP2 like and GRIP domain containing 8)
- RHOBTB1 (Rho related BTB domain containing 1)
- RIF1 (replication timing regulatory factor 1)
- RUVBL1 (RuvB like AAA ATPase 1)
- RUVBL2 (RuvB like AAA ATPase 2)
- SHANK3 (SH3 and multiple ankyrin repeat domains 3)
- SKA3 (spindle and kinetochore associated complex subunit 3)
- SLC12A2 (solute carrier family 12 member 2)
- SPATS2 (spermatogenesis associated serine rich 2)
- SQSTM1 (sequestosome 1)
- SRRM2 (serine/arginine repetitive matrix 2)
- SYNM (synemin)
- TARDBP (TAR DNA binding protein)
- TASOR (transcription activation suppressor)
- TCOF1 (treacle ribosome biogenesis factor 1)
- TOP2A (DNA topoisomerase II alpha)
- TPR (translocated promoter region, nuclear basket protein)
- TRIM65 (tripartite motif containing 65)
- TUBA3E (tubulin alpha 3e)
- TUBB (tubulin beta class I)
- TUBB2A (tubulin beta 2A class IIa)
- TUBB4B (tubulin beta 4B class IVb)
- TUBB7P (tubulin beta 7 pseudogene)
- UBA52 (ubiquitin A-52 residue ribosomal protein fusion product 1)
- ZMYND8 (zinc finger MYND-type containing 8)
- ZNF592 (zinc finger protein 592)
